# Familial isolated congenital asplenia

Organism: Homo sapiens
Source: Orphanet rare diseases and associated genes

Familial isolated congenital asplenia is a rare, non-syndromic, potentially life-threatening visceral malformation characterized by the absence of normal spleen function, resulting in a primary immunodeficiency. Typically, the condition manifests with severe, recurrent, overwhelming infections (especially pneumococcal sepsis) in otherwise apparently healthy infants. In adults with no history of severe sepsis in infancy, thrombocytosis may be the presenting sign. Howell-Jolly bodies on blood smears and an absent spleen on abdominal ultrasound examination are highly suggestive associated findings.

Associated genes (2):
- NKX2-5 (NK2 homeobox 5): disease-causing germline mutation(s), PMID:22560297
- RPSA (ribosomal protein SA): disease-causing germline mutation(s), PMID:23579497

Identifier: ORPHA:101351
Parent terms: is a Non-syndromic visceral malformation of the liver, biliary tract, pancreas or spleen; is a Other immunodeficiency syndromes due to defects in innate immunity
